GO term: DNA strand elongation involved in mitotic DNA replication
Species: Bos taurus
Database: Gene Ontology annotations
Description: Any DNA strand elongation involved in mitotic cell cycle DNA replication.
Identifier: GO:1902983
Synonyms: DNA strand elongation involved in mitotic cell cycle DNA replication
Parent terms: is a DNA strand elongation involved in nuclear cell cycle DNA replication; is a mitotic cell cycle process; part of mitotic DNA replication
Aspect: biological process
Evidence codes: IBA biological aspect of ancestor

Genes annotated directly (1):
- GINS1 (GINS complex subunit 1): involved in, IBA
